GO term: interleukin-33-mediated signaling pathway
Species: Homo sapiens
Database: Gene Ontology annotations
Description: The series of molecular signals initiated by interleukin-33 binding to its receptor on the surface of a target cell, and ending with the regulation of a downstream cellular process, e.g. transcription.
Identifier: GO:0038172
Synonyms: IL-33-mediated signaling pathway; IL33 signaling pathway; interleukin-33-mediated signalling pathway
Parent terms: is a cytokine-mediated signaling pathway
Aspect: biological process
Evidence codes: IBA biological aspect of ancestor; IDA direct assay; IEA electronic annotation; IMP mutant phenotype; ISS sequence or structural similarity; NAS non-traceable author statement

Genes annotated directly (8):
- IL1RAP (interleukin 1 receptor accessory protein): involved in, IDA PMID:17675517; NAS PMID:23980170; IEA
- IL33 (interleukin 33): involved in, NAS PMID:23980170; ISS; IEA
- IL33R (interleukin 33 receptor): involved in, IDA PMID:16286016; NAS PMID:23980170; IBA
- IRAK1 (interleukin 1 receptor associated kinase 1): involved in, IMP PMID:31435003
- IRAK4 (interleukin 1 receptor associated kinase 4): involved in, IDA PMID:11960013
- MAP3K7 (mitogen-activated protein kinase kinase kinase 7): involved in, IDA PMID:20532808
- MYD88 (MYD88 innate immune signal transduction adaptor): involved in, IDA PMID:18802081
- TRAF6 (TNF receptor associated factor 6): involved in, IMP PMID:31435003

Complexes and other annotated entities (1):
- IL33 receptor-ligand complex: involved in, NAS PMID:23980170
